Organism: Homo sapiens
Source: Harmonizome dataset dbGAP Gene-Trait Associations
Set type: trait
Association: gene-trait associations curated from genetic association studies
Measurement: genetic association by data aggregation from genome-wide association and other genetic association studies

Genes (13):
ABO, CHRM3, CAMTA1, GABRG3, BBS9, MIR99AHG, RFC1, EGFLAM, WDPCP, KLHL29, NOC3L, CA5BP1, PPP1R9A

Set: Interleukin-6
